Organism: Mus musculus
Source: miEAA, GO Annotations indirect mature

microRNAs (4):
mmu-miR-15a-5p, mmu-miR-1896, mmu-miR-709, mmu-miR-298-5p

microRNA set: positive regulation of cholesterol metabolic process (GO:0090205)
